proton channel activity
Caenorhabditis elegans, Gene Ontology annotations

Enables the facilitated diffusion of a hydrogen ion (by an energy-independent process) involving passage through a transmembrane aqueous pore or channel without evidence for a carrier-mediated mechanism.

Identifier: GO:0015252
Synonyms: hydrogen ion channel activity
Parent terms: is a monoatomic cation channel activity; is a proton transmembrane transporter activity
Child terms with annotated genes: proton-transporting ATP synthase activity, rotational mechanism (17)
Aspect: molecular function
Evidence codes: IBA biological aspect of ancestor; IDA direct assay; IEA electronic annotation; ISS sequence or structural similarity

Genes annotated directly (9):
- otpl-1 (OToPetrin-Like;Otopetrin-1;Otopetrin-2): enables, IEA; IBA; ISS (part of proton transmembrane transport; occurs in plasma membrane) PMID:29371428
- otpl-2 (Otopetrin-2): enables, IEA; IBA; ISS (part of proton transmembrane transport; occurs in plasma membrane) PMID:29371428
- otpl-3 (Otopetrin-2): enables, IEA; IBA; ISS (part of proton transmembrane transport; occurs in plasma membrane) PMID:29371428
- otpl-4 (OToPetrin-Like): enables, IEA; IBA; ISS (part of proton transmembrane transport; occurs in plasma membrane) PMID:29371428
- otpl-5 (Otopetrin-2): enables, IEA; IBA; ISS (part of proton transmembrane transport; occurs in plasma membrane) PMID:29371428
- otpl-6 (OToPetrin-Like): enables, IEA; IBA; ISS (part of proton transmembrane transport; occurs in plasma membrane) PMID:29371428
- otpl-7 (Otopetrin-2): enables, IEA; IBA; ISS (part of proton transmembrane transport; occurs in plasma membrane) PMID:29371428
- otpl-8 (Otopetrin-2): enables, IEA; IBA; ISS (part of proton transmembrane transport; occurs in plasma membrane) PMID:29371428
- pept-3 (Peptide transporter 3): enables, IDA PMID:10734106

Further genes annotated to more specific terms (17):
asb-1, asb-2, asg-1, asg-2, atp-1, atp-2, atp-3, atp-5, atp-6, F58F12.1, hpo-18, R04F11.2, R05D3.6, R53.4, T26E3.7, Y69A2AR.18, ZC262.5
